Disease: retinitis pigmentosa 99
Species: Danio rerio
Database: Alliance of Genome Resources disease annotations
Description: A retinitis pigmentosa that has material basis in mutation in the RLBP1 gene on chromosome 15q26.1.
Identifier: DOID:0061127
Synonyms: RP99
Parent terms: is a retinitis pigmentosa
Evidence codes: IEA electronic annotation

Associated genes (1):
- idh3g (isocitrate dehydrogenase (NAD(+)) 3 non-catalytic subunit gamma): implicated via orthology, IEA based on IDH3G (Hsa)
